Set: Glutamine amidotransferase
Species: Saccharomyces cerevisiae
Database: YeastEnrichr library InterPro Domains 2019
Set type: genes whose proteins contain a domain or belong to a family

Genes (9):
URA8, CPA1, URA7, URA2, HIS7, TRP3, ABZ1, ADE6, GUA1
